Organism: Caenorhabditis elegans
Source: Alliance of Genome Resources curated wild-type expression

Genes expressed here (2):
- egl-18 (Putative transcription factor egl-18): (Nematoda Life Stage, in situ reporter) PMID:11532911
- elt-6 (Transcription factor elt-6): (Nematoda Life Stage, in situ reporter) PMID:11532911

Structure: ABalaaapplr
embryonic cell
Identifier: WBbt:0006264
Parent terms: is a apoptotic cell; is a embryonic cell
